Low maternal circulating estriol concentration
Homo sapiens, Human Phenotype Ontology gene annotations

An abnormally low concentration of serum conjugated estriol as compared to normal values for gestational-age.

Identifier: HP:0008073
Synonyms: Low maternal serum estriol
Parent terms: is a Abnormal maternal serum screening

Genes with this phenotype in their diseases (2):
- CYP11A1 (cytochrome P450 family 11 subfamily A member 1): Inherited isolated adrenal insufficiency due to partial CYP11A1 deficiency (ORPHA:289548, very frequent); 46,XY difference of sex development-adrenal insufficiency due to CYP11A1 deficiency (ORPHA:168558, very frequent)
- POR (cytochrome p450 oxidoreductase): Antley-Bixler syndrome with genital anomalies and disordered steroidogenesis (OMIM:201750)
